Set: H3K9me3_Penis Foreskin Fibroblast Primary Cells
Species: Homo sapiens
Database: Harmonizome dataset Roadmap Epigenomics Histone Modification Site Profiles
Set type: histone modification site profile
Association: gene-histone modification site profile associations by modification of histone near gene in cell or tissue
Measurement: histone DNA-binding by ChIP-seq

Genes (158):
MIR507, ELFN1, OR1C1, CD244, LOC401320, KIAA1671, AKAIN1, MIR888, NPFFR2, CLEC5A, GZMH, KCNC3, KRTAP19-1, GABRA6, PCDHGA6, C5orf47, OR2M7, SOX6, ROCK1P1, CCDC166, MIR4643, LPA, ESRRG, OR51E1, LINC00301,
ZNF570, ECRG4, POU3F3, CYP2C8, ZPBP2, RGPD3, PRLHR, ABCC13, PROM2, MIR3689D2, TRAT1, CARD11, SLCO6A1, RYR2, PLD4, SPRR2B, LRRTM4, LILRB1, PCDHGA11, MIR4432, OR10G8, ZNF663P, CCDC144A, CD5L, LOC339975,
LUZP2, ATXN8OS, SOX30, CYP4F8, KRTAP6-2, LRIT1, SIGLEC7, OR10J1, GGT3P, PAH, NKAIN3, MIR3689B, MIR10B, OR8B4, GHSR, TSG1, OR52N1, SPRR2G, OR4D5, CFAP144P1, LOC100287704, TRIM64B, PRRG3, SPACA1, GALR1,
ARHGEF4, SPATA22, PRSS38, MIR3689D1, MAGEC2, UGT2A3, FTMT, PRR27, CHODL, OR3A4P, SNORD116-13, ATOH1, LCN9, OR6Y1, PCDHB9, MC2R, BPIFA2, MIR1251, LOC284412, HGC6.3, HDGFL1, OR52D1, TMEM225, LOC441601, ZNF566,
KRTAP6-1, LOC401010, GLRA3, OR9Q1, MYCNOS, PRR23B, SPHKAP, GBP5, LOC100506730, MAB21L2, OR56A5, FSTL5, FLG2, MIR548I2, PCDHA10, GPR148, MIR873, CDH7, MIR4776-1, NPAP1, EPHA6, OR10H1, LINC01558, LOC100505776, OTX2,
LY86, CYP4F29P, RAB9BP1, LOC100287834, LRFN5, SPRR2D, SNORD115-25, MMEL1, PCDHGA5, LOC100129083, SNORA11B, MIR124-2, RNF17, LCE2A, VAMP7, SSTR4, ANXA2P3, CLEC4M, OR2L3, KLKP1, LOC100507377, SNORD116-8, ZNF556, ASIC2, LCE3C,
MIR4743, KRT32, DCAF12L2, LINC00304, AOAH, LOC392364, DCAF8L1, GARIN3
